Organism: Saccharomyces cerevisiae S288C
Source: Alliance of Genome Resources disease annotations
Evidence codes: IEA electronic annotation

Associated genes (9):
- HSC82 (Hsp90 family chaperone HSC82): marker via orthology, IEA based on HSP90AA1 (Hsa), HSP90AB1 (Hsa)
- HSP82 (Hsp90 family chaperone HSP82): marker via orthology, IEA based on HSP90AA1 (Hsa), HSP90AB1 (Hsa)
- IDP1 (isocitrate dehydrogenase (NADP(+)) IDP1): implicated via orthology, IEA based on IDH1 (Hsa)
- IDP2 (isocitrate dehydrogenase (NADP(+)) IDP2): implicated via orthology, IEA based on IDH1 (Hsa); IEA based on IDH2 (Hsa)
- IDP3 (isocitrate dehydrogenase (NADP(+)) IDP3): implicated via orthology, IEA based on IDH1 (Hsa); IEA based on IDH2 (Hsa)
- RSC1 (RSC subunit protein RSC1): marker via orthology, IEA based on PBRM1 (Hsa)
- RSC2 (Rsc2p): marker via orthology, IEA based on PBRM1 (Hsa)
- TEP1 (putative phosphatidylinositol-3,4,5-trisphosphate 3-phosphatase): marker via orthology, IEA based on PTEN (Hsa)
- VPS30 (beclin 1): marker via orthology, IEA based on BECN1 (Hsa)

Further genes annotated to more specific terms (2):
GAT1 GZF3

Disease: intrahepatic cholangiocarcinoma
A cholangiocarcinoma that arises from the intrahepatic bile duct epithelium in any site of the intrahepatic biliary tree.
Identifier: DOID:4928
Synonyms: intrahepatic bile duct carcinoma; peripheral cholangiocarcinoma
Parent terms: is a cholangiocarcinoma
Child terms with annotated genes: Klatskin's tumor (2)
